Cell type: Proliferating cells, Skin
Species: Homo sapiens
Database: singleCellBase
Subtypes: Proliferating cells 1; Proliferating cells 2
Papers: Transcriptome landscape of myeloid cells in Human skin reveals diversity, rare populations and putative DC progenitors | Single-cell RNA sequencing reveals cell type-specific HPV expression in hyperplastic skin lesions
Tissue: Skin

Markers, PMID 31836271 (8):
- AURKB (aurora kinase B)
- BIRC5 (baculoviral IAP repeat containing 5)
- CCNB1 (cyclin B1)
- CENPF (centromere protein F)
- MAD2L1 (mitotic arrest deficient 2 like 1)
- PTTG1 (PTTG1 regulator of sister chromatid separation, securin)
- TOP2A (DNA topoisomerase II alpha)
- TYMS (thymidylate synthetase)

Markers, PMID 31425970 (10):
- CDK1 (cyclin dependent kinase 1)
- H1-1 (H1.1 linker histone, cluster member)
- H2AZ1 (H2A.Z variant histone 1)
- H4C3 (H4 clustered histone 3)
- HMGB2 (high mobility group box 2)
- PCLAF (PCNA clamp associated factor)
- PCNA (proliferating cell nuclear antigen)
- RRM2 (ribonucleotide reductase regulatory subunit M2)
- STMN1 (stathmin 1)
- TK1 (thymidine kinase 1)

Markers, PMID 31425970 (10):
- CCNB1 (cyclin B1)
- CDC20 (cell division cycle 20)
- CDKN3 (cyclin dependent kinase inhibitor 3)
- CENPF (centromere protein F)
- HMGB2 (high mobility group box 2)
- KPNA2 (karyopherin subunit alpha 2)
- MKI67 (marker of proliferation Ki-67)
- PTTG1 (PTTG1 regulator of sister chromatid separation, securin)
- TOP2A (DNA topoisomerase II alpha)
- UBE2C (ubiquitin conjugating enzyme E2 C)
